Organism: Homo sapiens
Source: miEAA, GO Annotations indirect mature

microRNAs (4):
- hsa-miR-21-5p
- hsa-miR-335-5p
- hsa-miR-591
- hsa-miR-96-5p

microRNA set: dopamine beta-monooxygenase activity (GO:0004500)
